microRNA set: WDR33
Species: Homo sapiens
Database: miEAA, NPInter mature

microRNAs (24):
- hsa-miR-640
- hsa-miR-548e-3p
- hsa-miR-29a-3p
- hsa-miR-548a-3p
- hsa-miR-3065-3p
- hsa-miR-877-3p
- hsa-miR-192-3p
- hsa-miR-3187-3p
- hsa-miR-548f-3p
- hsa-miR-380-3p
- hsa-miR-150-3p
- hsa-miR-1323
- hsa-miR-548o-3p
- hsa-miR-3133
- hsa-miR-29b-2-5p
- hsa-miR-106b-3p
- hsa-miR-203a-3p
- hsa-miR-127-3p
- hsa-miR-29c-3p
- hsa-miR-106a-3p
- hsa-miR-573
- hsa-miR-615-3p
- hsa-miR-3136-5p
- hsa-miR-22-3p
